# MP_TRACHEOESOPHAGEAL_FISTULA

Organism: Mus musculus
Source: MSigDB 2026.2.Mm, Mammalian Phenotype Ontology

an abnormal passage is present between the esophagus and the trachea; may be acquired or congenital, and is often associated with esophageal atresia

Members (15):
Efnb2, Sox4, Tbc1d32, Wdr35, Fuz, Nog, Pcsk5, Nkx2-1, Shh, Dync2h1, Qsox1, Wdpcp, Sox2, Cplane2, Foxp4

Exact source: MP:0003321
